Set: Molluscum contagiosum virus subtype 1 MC143R (gene: MC143R)
Species: Homo sapiens
Database: Enrichr library Virus-Host PPI P-HIPSTer 2020
Set type: human proteins that interact, or are predicted to interact, with a virus or viral protein
Resource: http://phipster.org/

Genes (136):
RAET1L, PRG3, EZR, CLEC2A, APP, REG3G, CLEC2L, ACAN, SFTPD, KLRG1, HFE, CLEC17A, HLA-DRB1, CD72, HLA-DPA1, REG1B, TUBA1A, FASLG, HLA-C, KLRF1, YWHAH, REG1A, CLEC7A, HLA-DMA, CD93,
DIAPH1, PKD1L3, CLEC4F, HLA-F, YWHAG, ATM, LY75, COLEC10, PKD1, DSG3, ENO1, VCAN, CD248, HLA-G, MRC2, EGFR, VARS1, ULBP1, TAPBPL, B2M, VWF, KLRC1, BCAN, YWHAQ, COLEC11,
CLEC3A, CALR, FMNL1, REG4, KLRF2, KLRC3, YWHAZ, ELAVL1, HSPA5, KLRK1, CLEC14A, VCAM1, EVL, HLA-E, HLA-A, CLEC1A, TNR, KLRD1, KLRG2, STAT1, ULBP2, HLA-DRA, SRC, YWHAB, CD209,
TUBB, CD69, CLEC4C, ASGR1, CLEC4E, OLR1, KLRC2, CLEC4M, SFN, BAG3, COLEC12, HLA-DQA2, HLA-H, HLA-DRB3, PRG2, FCGRT, NCAN, ESR1, CLEC11A, CLEC18C, HSP90AB1, FCER2, ATRN, CLEC4A, CLEC12A,
CLEC5A, CLEC4G, DGCR2, KLRB1, STAT3, CDH1, CD1E, TARS1, MRC1, CD207, A8MT79, SRPK2, HLA-B, PKD1L2, CLEC1B, SFTPA2, PSMD4, ASGR2, CD302, CLEC2D, PFAS, CLEC6A, CLEC3B, CLEC9A, CLEC12B,
SFTPA1, YWHAE, GRB2, CLEC4D, REG3A, FN1, CD8A, ITGA4, CLEC10A, CD1C, PLA2R1
